DisGeNET Gene-Disease Associations
Organism: Homo sapiens
Source: Harmonizome
Gene-disease associations sourced from curated repositories, GWAS catalogues, animal models and the scientific literature

Anal Fistula: IL17A, MNX1, TXLNG
  An anus disease characterized by is an abnormal connection between the epithelialised surface of the anal canal and the perianal skin. (Human Disease Ontology, DOID_0060328)
Bilateral Facial Muscle Weakness: PLEC
Oral Cavity Granular Cell Tumor: S100A1, S100B
Autosomal Recessive Agammaglobulinemia: BCR, BTK, CD79A, CD79B, PIK3R1, TCF3
Mercury Poisoning, Nervous System: CTSB, JUN, S100B
Birk-Landau-Perez Syndrome: SLC30A9
Presumed Ocular Histoplasmosis Syndrome: HLA-A, HLA-B, HLA-DRB1, RBM45
Other Combined Immunodeficiencies: RAG2
Hereditary Corneal Dystrophy: TGFBI, VSX1
Cluster Headaches And Other Trigeminal Autonomic Cephalgias: PTPN4, PYCARD, TYMS
Peripheral Schwannoma: ATM, NF2, PRKAR1A, SMARCB1
  The presence of a peripheral schwannoma. (Human Phenotype Ontology, HP_0009593)
Other Chronic Tubulo-Interstitial Nephritis: FAN1
Endocervicitis: CCL2
Disorder Of Galactose Metabolism: GALK1
Ectopic Adrenal Gland: CYP11B1, HSD3B2, POR
  Abnormal anatomical location of the adrenal gland. (Human Phenotype Ontology, HP_0011742)
Degenerative Aortic Valve Disease: BGN, GATA5
Malignant Epithelial Neoplasm Of Thyroid: NKX2-1, TG
Systemic Granulomatous Disease: IL1B
Hyper-Ige Recurrent Infection Syndrome, Autosomal Dominant: STAT3
Arterial Insufficiency: JAK2, VEGFA
Childhood Brain Stem Neoplasm: ACVR1
Poisoning By Fluorouracil: DPYD, TYMS
Hiv Wasting Syndrome: IL1A, IL1B, IL6, MSTN, TNF, WAS
Abruzzo Erickson Syndrome: CHD7, TBX22
Coronary Venous Dissection: CALCR, CALR, SLC6A8
Avascular Necrosis Of Femoral Head: COL2A1, TRPV4
Large Cell/Anaplastic Medulloblastoma: MYC
Moderate Chronic Obstructive Pulmonary Disease: DUOX1, VEGFA
Mild Non-Proliferative Diabetic Retinopathy: ACE, G6PD, GAD1, SLC50A1, UCN3
Hyperbiliverdinemia: BLVRA
